GO term: regulation of blood vessel endothelial cell migration
Species: Xenopus tropicalis
Database: Gene Ontology annotations
Description: Any process that modulates the frequency, rate or extent of the migration of the endothelial cells of blood vessels.
Identifier: GO:0043535
Parent terms: is a regulation of endothelial cell migration
Regulates: regulates blood vessel endothelial cell migration
Child terms with annotated genes: positive regulation of blood vessel endothelial cell migration (2); negative regulation of blood vessel endothelial cell migration (1); regulation of cell migration involved in sprouting angiogenesis (3)
Aspect: biological process
Evidence codes: IBA biological aspect of ancestor

Genes annotated directly (1):
- prcp (prolylcarboxypeptidase): involved in, IBA

Further genes annotated to more specific terms (3):
- mmrn1 (multimerin 1)
- srpx2 (sushi-repeat containing protein X-linked 2)
- egfl6 (EGF-like-domain, multiple 6)
